Drugs and their targets in the Therapeutic Target Database (DSigDB)
Organism: Homo sapiens

CHEMBL326502: inhibitor of GRIN2B, GRIN1, GRIN2A
CHEMBL421396: inhibitor of GRIN2B, GRIN1, GRIN2A
CHEMBL197084: inhibitor of GRIN2B, GRIN1, GRIN2A
CHEMBL119778: inhibitor of GRIN2B, GRIN1, GRIN2A
CHEMBL104297: inhibitor of GRIN2B, GRIN1, GRIN2A
CHEMBL91742: inhibitor of GRIN2B, GRIN1, GRIN2A
CHEMBL142890: inhibitor of GRIN2B, GRIN1, GRIN2A
CHEMBL143292: inhibitor of GRIN2B, GRIN1, GRIN2A
Ala-Pro-Glu: inhibitor of GRIN2B, GRIN1, GRIN2A
Gly-Hyp-Glu: inhibitor of GRIN2B, GRIN1, GRIN2A
2-Amino-5-phosphonopentanoic acid: inhibitor of GRIN2B, GRIN1, GRIN2A
CHEMBL283819: inhibitor of GRIN2B, GRIN1, GRIN2A
CHEMBL110909: inhibitor of GRIN2B, GRIN1, GRIN2A
CHEMBL420530: inhibitor of GRIN2B, GRIN1, GRIN2A
CHEMBL93798: inhibitor of GRIN2B, GRIN1, GRIN2A
Benzyl 4-aminobutyl(3-aminopropyl)carbamate: inhibitor of GRIN2B, GRIN1, GRIN2A
CHEMBL143380: inhibitor of GRIN2B, GRIN1, GRIN2A
CHEMBL193486: inhibitor of GRIN2B, GRIN1, GRIN2A
Gly-b7Pro-Glu: inhibitor of GRIN2B, GRIN1, GRIN2A
CHEMBL31661: inhibitor of GRIN2B, GRIN1, GRIN2A
Gly-Amp-Glu: inhibitor of GRIN2B, GRIN1, GRIN2A
CHEMBL158737: inhibitor of GRIN2B, GRIN1, GRIN2A
14933-29-0: inhibitor of GRIN2B, GRIN1, GRIN2A
CHEMBL109210: inhibitor of GRIN2B, GRIN1, GRIN2A
kynurenic acid: inhibitor of GRIN2B, GRIN1, GRIN2A
UNII-89FET0690I: inhibitor of GRIN2B, GRIN1, GRIN2A
6-Nitro-2,3-dihydroxyquinoxaline: inhibitor of GRIN2B, GRIN1, GRIN2A
Phe-Pro-Glu: inhibitor of GRIN2B, GRIN1, GRIN2A
CHEMBL78083: inhibitor of GRIN2B, GRIN1, GRIN2A
CHEMBL143225: inhibitor of GRIN2B, GRIN1, GRIN2A
Nle-Pro-Glu: inhibitor of GRIN2B, GRIN1, GRIN2A
CHEMBL205662: inhibitor of GRIN2B, GRIN1, GRIN2A
CHEMBL414672: inhibitor of GRIN2B, GRIN1, GRIN2A
N-methyl-D-aspartic acid: inhibitor of GRIN2B, GRIN1, GRIN2A
CHEMBL143519: inhibitor of GRIN2B, GRIN1, GRIN2A
2-Amino-7-phosphonoheptanoic acid: inhibitor of GRIN2B, GRIN1, GRIN2A
RPR-104632: inhibitor of GRIN2B, GRIN1, GRIN2A
CHEMBL140397: inhibitor of GRIN2B, GRIN1, GRIN2A
CHEMBL30161: inhibitor of GRIN2B, GRIN1, GRIN2A
CHEMBL326741: inhibitor of GRIN2B, GRIN1, GRIN2A
